# palmitoyltransferase complex

Organism: Dictyostelium discoideum
Source: Gene Ontology annotations
Aspect: cellular component
Evidence codes: IBA biological aspect of ancestor

A protein complex with palmitoyltransferase activity.

Genes annotated directly (1):
- DDB_G0277093 (hypothetical protein): part of, IBA

Further genes annotated to more specific terms (2):
sptA, sptB

Identifier: GO:0002178
Parent terms: is a transferase complex
Child terms with annotated genes: serine palmitoyltransferase complex (2)
